# GO0019439 aromatic compound catabolic process

Organism: Homo sapiens
Source: miEAA, miRWalk GO mature

microRNAs (10):
hsa-miR-106b-5p, hsa-miR-16-5p, hsa-miR-186-5p, hsa-miR-18a-5p, hsa-miR-193b-3p, hsa-miR-26b-5p, hsa-miR-335-5p, hsa-miR-616-3p, hsa-miR-92a-3p, hsa-miR-96-5p
